Organism: Homo sapiens
Source: Harmonizome dataset PFOCR Pathway Figure Associations 2023
Set type: pathway

Genes (18):
- AKT1 (AKT serine/threonine kinase 1)
- AKT2 (AKT serine/threonine kinase 2)
- AKT3 (AKT serine/threonine kinase 3)
- BAD (BCL2 associated agonist of cell death)
- MDM2 (MDM2 proto-oncogene)
- MTOR (mechanistic target of rapamycin kinase)
- PDK1 (pyruvate dehydrogenase kinase 1)
- PIK3CA (phosphatidylinositol-4,5-bisphosphate 3-kinase catalytic subunit alpha)
- PIK3CB (phosphatidylinositol-4,5-bisphosphate 3-kinase catalytic subunit beta)
- PIK3CD (phosphatidylinositol-4,5-bisphosphate 3-kinase catalytic subunit delta)
- PIK3CG (phosphatidylinositol-4,5-bisphosphate 3-kinase catalytic subunit gamma)
- PIK3R1 (phosphoinositide-3-kinase regulatory subunit 1)
- PIK3R2 (phosphoinositide-3-kinase regulatory subunit 2)
- PIK3R3 (phosphoinositide-3-kinase regulatory subunit 3)
- PIK3R4 (phosphoinositide-3-kinase regulatory subunit 4)
- PTEN (phosphatase and tensin homolog)
- RBL2 (RB transcriptional corepressor like 2)
- TERT (telomerase reverse transcriptase)

Gene list: PMC3110626__F1
Frequent genetic abnormalities of the PI3K/AKT pathway in primary ovarian cancer predict patient outcome (Pathway Figure Optical Character Recognition, )
Study: PMC3110626
Link: https://pfocr.wikipathways.org/figures/PMC3110626__F1.html
